# CHOP-ATF3 complex

Organism: Xenopus tropicalis
Source: Gene Ontology annotations
Aspect: cellular component
Evidence codes: IBA biological aspect of ancestor

A heterodimeric protein complex that is composed of CHOP (C/EBP homology protein, GADD153) and ATF3 (activating transcription factor 3) subunits.

Genes annotated directly (1):
- ddit3 (DNA damage inducible transcript 3): part of, IBA

Identifier: GO:1990622
Synonyms: ATF3-CHOP complex; CHOP-ATF3 heterodimer; CHOP-ATF3 heterodimeric complex; GADD153-ATF3 complex
Parent terms: is a transcription regulator complex; is a nuclear protein-containing complex
